Organism: Macaca mulatta
Source: Gene Ontology annotations
Aspect: molecular function
Evidence codes: IEA electronic annotation

Genes annotated directly (1):
- IL22RA2 (interleukin 22 receptor subunit alpha 2): enables, IEA

GO term: interleukin-22 binding
Binding to interleukin-22.
Identifier: GO:0042017
Synonyms: IL-22 binding
Parent terms: is a cytokine binding
